Human rhinovirus A15 2C (P2-C)
Homo sapiens, Enrichr library Virus-Host PPI P-HIPSTer 2020

Set type: human proteins that interact, or are predicted to interact, with a virus or viral protein
Resource: http://phipster.org/

Genes (22):
- APP (amyloid beta precursor protein)
- ATAD3C (ATPase family AAA domain containing 3C)
- ATM (ATM serine/threonine kinase)
- ATP5F1B (ATP synthase F1 subunit beta)
- BRCA1 (BRCA1 DNA repair associated)
- GRB2 (growth factor receptor bound protein 2)
- PSMC1 (proteasome 26S subunit, ATPase 1)
- SFN (stratifin)
- SRC (SRC proto-oncogene, non-receptor tyrosine kinase)
- STAT1 (signal transducer and activator of transcription 1)
- STAT3 (signal transducer and activator of transcription 3)
- TAP2 (transporter 2, ATP binding cassette subfamily B member)
- TERF1 (telomeric repeat binding factor 1)
- TERF2 (telomeric repeat binding factor 2)
- TK1 (thymidine kinase 1)
- VCP (valosin containing protein)
- YWHAB (tyrosine 3-monooxygenase/tryptophan 5-monooxygenase activation protein beta)
- YWHAE (tyrosine 3-monooxygenase/tryptophan 5-monooxygenase activation protein epsilon)
- YWHAG (tyrosine 3-monooxygenase/tryptophan 5-monooxygenase activation protein gamma)
- YWHAH (tyrosine 3-monooxygenase/tryptophan 5-monooxygenase activation protein eta)
- YWHAQ (tyrosine 3-monooxygenase/tryptophan 5-monooxygenase activation protein theta)
- YWHAZ (tyrosine 3-monooxygenase/tryptophan 5-monooxygenase activation protein zeta)
